FOXF1 (forkhead box F1)
Homo sapiens, ChEA3 tissue library, ovary

Content: genes co-expressed with the factor in samples of this tissue

Co-expressed genes (300):
RAET1G, BASP1, PPDPFL, RP11-411G2.1, FSTL3, CA9, SNAI1P1, PRTN3, SF3A2, RP11-404P21.9, C11orf86, RP11-573D15.1, PITX1, MYDGF, KIF26A, AC005559.3, FOXC2, MFSD12, ZFP57, ALPI, RP1-85D24.1, HR, C11orf91, MSH5-SAPCD1, WNT6,
DNLZ, TMPRSS9, BSG, CHRNA9, FOXF2, HOXC11, LSM7, SLC22A14, ATP5F1D, RP4-655L22.4, CLMB, P2RX5, KYAT1, EIF4A1P7, RASD2, CTD-2139B15.1, SMOC1, MXD3, GAMT, RCCD1, RAET1E, SCN1B, IFRD2, TWIST2, HMG20B,
CDT1, ZACNP1, KIFC3, ADORA2B, OXCT2, TIMM13, TRABD2A, PDF, PKN3, ABHD17A, SIRT6, PRR25, CD320, MNX1, RPS15, PIEZO1, RPUSD3, HPCAL1, ATAD3A, SEMA3B, RPS2P32, ITPRIP, MRPS25, SURF2, CSNK1G2,
WRAP53, CBR3, ADAT3, SLC25A28, SPMIP11, PITX3, TGFBR3L, PCSK1, FAM229A, RP11-2C24.5, HYI, TBX3, PAXX, RP13-685P2.7, RP11-77B22.1, BAG1, FOXL1, RP11-781E19.1, PDLIM4, PGM5P4, SAC3D1, MMP17, TROAP, DPF3, NUDC,
NAA80, HCN2, MAPK4, MGAT5B, BATF3, CCDC85B, DOHH, DDB2, VKORC1, CISD3, PGP, EIF5A, PHYHIP, CDA, ZNF511, TMEM89, TIMP4, CLPP, AMH, PRDM12, TUBB6, C1QL1, SPDYC, POLR2E, CDCA5,
C19orf25, CHCHD2P4, FLYWCH2, RP11-350O14.18, RP1-215K18.4, NUP210P3, KLF16, HEY1, LYPD3, GAL, CITED4, PKMYT1, SNRPEP4, KRTAP4-16, GPX4, KB-1027C11.4, LRRC26, RP11-10I6.2, CCDC86, RP5-860F19.8, CFD, SMPDL3A, NKX2-5, EIF4EBP2P2, CDC42EP2,
DAZAP1, SLC16A3, SMOX, SERPINB6, RP11-552F3.12, UBE2V2P3, RSL24D1P1, IMP4, DDX28, AFAP1, CTU1, PHF19, NRM, MRPS24, AC024162.2, CPS1, FSD1, RP11-403B2.3, HES4, RP11-55J15.2, TMEM158, GP1BB, NCS1, RCN1, TSPO,
NPDC1, FJX1, CDKN2A, UQCR11, AVPI1, CRTAP, AC098824.6, TEAD4, RPL6P30, ITGA5, Z95114.7, ADAM5, OR8K4P, RPLP1P13, RP11-549B18.3, PA2G4P2, BHLHA9, PINX1, DAPK3, SDHCP4, DYNC2I2, AC018865.5, AC115617.2, BARHL1, ARHGAP42P2,
THEM5, RP11-43P8.2, CNRIP1, TRAIP, MON1A, SUPT20HL2, CLTB, GUCY2GP, MACROD1, TPM2, ZNF579, SYDE1, SYCE1L, DPP7, NT5C, VDAC2P1, HMGB3P2, RAC3, AC098817.5, IL11, CTD-2207L17.1, TLX3, MYPN, ENDOG, COTL1,
C14orf180, AZGP1P2, INSYN2B, LRFN4, RP11-340I6.5, CCDC124, TSR3, LAS1L, THOP1, SPATA17, RP5-1059H15.1, ZNF692, ELP6, RP1-228P16.1, RP11-9E13.4, CH507-42P11.2, KY, GMPPA, PRMT7, PUSL1, HNRNPA3P10, PPP1R35, FANCA, FAHD2B, CENPV,
MBL1P, DOT1L, PTMAP5, UGT1A2P, RNF126, PTGES3P1, HNRNPA1P16, NCLN, PAX1, SRM, OR13Z1P, C11orf68, PIN1, POLR1E, RP13-93L13.2, GOLGA6L10, ASPHD1, TPM3P2, UBALD1, CDK2AP2P2, CCNG1P1, BCAR3, NOC4L, LGALS9DP, LMNB2,
ANKRD9, RP11-428O23.1, ATF4P1, ATF4P2, PXN, UHRF2P1, LIMCH1, PPAN, NICOL1, FHOD1, RP11-178C3.6, CSPG4, RNASE7, SWI5, RPS12P28, ADAM24P, OR7E41P, TOMM34, SP7, MBD3, SGF29, FBXW11P1, RPL18AP16, HMGB4, CAMK2N2
